microRNA set: ATP6V1B2
Species: Homo sapiens
Database: miEAA, NPInter precursor

microRNAs (1):
hsa-mir-320a
